diphthine methylesterase activity
Saccharomyces cerevisiae S288C, Gene Ontology annotations

Catalysis of the reaction: diphthine methyl ester + H2O = diphthine + H+ + methanol.

Identifier: GO:0061685
Parent terms: is a carboxylic ester hydrolase activity
Aspect: molecular function
Evidence codes: IDA direct assay; IEA electronic annotation; IMP mutant phenotype

Genes annotated directly (1):
- RRT2 (diphthamide synthase): enables, IDA PMID:24739148; IMP PMID:24739148; IEA
